# Hyperoxia

Organism: Homo sapiens
Source: Harmonizome dataset DisGeNET Gene-Phenotype Associations
Set type: phenotype
Association: gene-phenotype associations curated from genetic association studies
Measurement: genetic association by data aggregation from genome-wide association and other genetic association studies

elevated concentration of O2 in the blood, alveoli or other tissues resulting in the increased pressure of this component of body gases (Mammalian Phenotype Ontology, MP_0002319)

Genes (50):
- ACE (angiotensin I converting enzyme)
- AGER (advanced glycosylation end-product specific receptor)
- AHR (aryl hydrocarbon receptor)
- ALOX5 (arachidonate 5-lipoxygenase)
- ALOX5AP (arachidonate 5-lipoxygenase activating protein)
- ARG1 (arginase 1)
- ARG2 (arginase 2)
- ASL (argininosuccinate lyase)
- ASS1 (argininosuccinate synthase 1)
- BCL2L1 (BCL2 like 1)
- BDNF (brain derived neurotrophic factor)
- BMP4 (bone morphogenetic protein 4)
- BNIP3 (BCL2 interacting protein 3)
- CCN4 (cellular communication network factor 4)
- CDK4 (cyclin dependent kinase 4)
- CDKN1A (cyclin dependent kinase inhibitor 1A)
- CFLAR (CASP8 and FADD like apoptosis regulator)
- CYP1A1 (cytochrome P450 family 1 subfamily A member 1)
- EDN1 (endothelin 1)
- FADD (Fas associated via death domain)
- FAS (Fas cell surface death receptor)
- GOT1 (glutamic-oxaloacetic transaminase 1)
- HIF1A (hypoxia inducible factor 1 subunit alpha)
- IGFBP2 (insulin like growth factor binding protein 2)
- IKBKB (inhibitor of nuclear factor kappa B kinase subunit beta)
- IL18 (interleukin 18)
- IL1B (interleukin 1 beta)
- IL6 (interleukin 6)
- JUN (Jun proto-oncogene, AP-1 transcription factor subunit)
- MMP2 (matrix metallopeptidase 2)
- MMP9 (matrix metallopeptidase 9)
- MT-CYB (mitochondrially encoded cytochrome b)
- MT3 (metallothionein 3)
- NOS3 (nitric oxide synthase 3)
- NQO1 (NAD(P)H quinone dehydrogenase 1)
- PDGFRA (platelet derived growth factor receptor alpha)
- PDGFRB (platelet derived growth factor receptor beta)
- PDPN (podoplanin)
- PLAU (plasminogen activator, urokinase)
- PLCD1 (phospholipase C delta 1)
- SFTPA1 (surfactant protein A1)
- SFTPB (surfactant protein B)
- SFTPC (surfactant protein C)
- SFTPD (surfactant protein D)
- SOD2 (superoxide dismutase 2)
- TGFB1 (transforming growth factor beta 1)
- TIMP1 (TIMP metallopeptidase inhibitor 1)
- TNF (tumor necrosis factor)
- TNFRSF1A (TNF receptor superfamily member 1A)
- TTPA (alpha tocopherol transfer protein)

Link: https://www.disgenet.org/browser/0/1/0/C0242706
